Phenotype: mitral valve stenosis
Species: Mus musculus
Database: Mouse Genome Informatics, Mammalian Phenotype annotations of single-gene genotypes
Description: abnormal narrowing or constriction of the mitral valve
Identifier: MP:0006122
Synonyms: left atrioventricular valve stenosis; left AV valve stenosis
Parent terms: is a abnormal mitral valve morphology; is a atrioventricular valve stenosis

Genes whose perturbation gives this phenotype (4):
- Gja5 (gap junction protein, alpha 5): Gja5<tm1Paul>/Gja5<tm1Paul> PMID:12842919
- Rxra (retinoid X receptor alpha): Rxra<tm1Rev>/Rxra<+> PMID:8823298
- b2b635Clo: b2b635Clo/b2b635Clo PMID:28530678
- b2b464Clo: b2b464Clo/b2b464Clo PMID:28530678
